microRNA set: voltage-gated calcium channel activity involved SA node cell action potential (GO:0086059)
Species: Mus musculus
Database: miEAA, GO Annotations indirect mature

microRNAs (3):
- mmu-miR-3071-5p
- mmu-miR-5119
- mmu-miR-216a-5p
